methylmalonate-semialdehyde dehydrogenase (acylating, NAD+) activity
Gallus gallus, Gene Ontology annotations

Catalysis of the reaction: 2-methyl-3-oxopropanoate + CoA + NAD+ = propanoyl-CoA + hydrogencarbonate + NADH + H+. Can also use malonate (3-oxopropanoate) as a substrate. The reaction occurs in two steps with the decarboxylation process preceding CoA-binding. Bicarbonate rather than CO2 is released as a final product.

Identifier: GO:0004491
Parent terms: is a oxidoreductase activity, acting on the aldehyde or oxo group of donors, NAD or NADP as acceptor
Aspect: molecular function
Evidence codes: IBA biological aspect of ancestor; IEA electronic annotation

Genes annotated directly (1):
- ALDH6A1 (aldehyde dehydrogenase 6 family member A1): enables, IEA; IBA
